Organism: Rattus norvegicus
Source: Rat Genome Database disease ontology annotations
Evidence codes: IEP expression pattern

Genes annotated directly (1):
- Pth (parathyroid hormone): IEP PMID:22859939

Disease: Phosphaturia
An excess of phosphates in the urine.
Identifier: DOID:9006849
Parent terms: is a phosphorus metabolism disease; is a Urination Disorders
